SULINDAC SULFIDE
Homo sapiens, DGIdb

Targets (4):
- GDF15 (growth differentiation factor 15): NCI
- MAPK14 (mitogen-activated protein kinase 14): NCI
- PTGS2 (prostaglandin-endoperoxide synthase 2): NCI
- VDR (vitamin D receptor): DTC
